KP-N-RT-BM-1
Homo sapiens, Harmonizome dataset COSMIC Cell Line Gene CNV Profiles

Set type: cell line
Association: gene-cell line associations by copy number variation of gene across cell lines
Measurement: copy number variation by microarray

High copy number (3):
MYCN MYCNOS SNORA40

Low copy number (3):
FFAR3 PSG4 LOC284344
